Cell type: Intermediate monocyte, Bronchial vessel
Species: Homo sapiens
Database: CellMarker 2.0
Cell Ontology: CL:0002393
Papers: A molecular cell atlas of the human lung from single-cell RNA sequencing. Nature 2020 (PMID 33208946)
Tissue: Bronchial vessel
Condition: normal

Marker genes (3):
- FCGR3A (Fc gamma receptor IIIa): reported as CD16; experiment (PMID 33208946)
- S100A8 (S100 calcium binding protein A8): experiment (PMID 33208946)
- CD14 (CD14 molecule): experiment (PMID 33208946)
